Organism: Homo sapiens
Source: Harmonizome dataset DisGeNET Gene-Disease Associations
Set type: disease
Association: gene-disease associations curated from genetic association studies
Measurement: genetic association by data aggregation from genome-wide association and other genetic association studies

Genes (57):
- BTG3 (BTG anti-proliferation factor 3)
- CBLIF (cobalamin binding intrinsic factor)
- CD40LG (CD40 ligand)
- CDK2AP2 (cyclin dependent kinase 2 associated protein 2)
- CDKN2A (cyclin dependent kinase inhibitor 2A)
- COL17A1 (collagen type XVII alpha 1 chain)
- CRP (C-reactive protein)
- DSG3 (desmoglein 3)
- ENAH (ENAH actin regulator)
- ERG (ETS transcription factor ERG)
- F8 (coagulation factor VIII)
- FOS (Fos proto-oncogene, AP-1 transcription factor subunit)
- FSCN1 (fascin actin-bundling protein 1)
- HLA-DOA (major histocompatibility complex, class II, DO alpha)
- HLA-DPB1 (major histocompatibility complex, class II, DP beta 1)
- HLA-DQA1 (major histocompatibility complex, class II, DQ alpha 1)
- HLA-DQB1 (major histocompatibility complex, class II, DQ beta 1)
- HLA-DRB1 (major histocompatibility complex, class II, DR beta 1)
- HLA-DRB3 (major histocompatibility complex, class II, DR beta 3)
- HLA-DRB4 (major histocompatibility complex, class II, DR beta 4)
- HNRNPAB (heterogeneous nuclear ribonucleoprotein A/B)
- HNRNPC (heterogeneous nuclear ribonucleoprotein C)
- HNRNPDL (heterogeneous nuclear ribonucleoprotein D like)
- IFNA1 (interferon alpha 1)
- IFNA13 (interferon alpha 13)
- IL10 (interleukin 10)
- IL12B (interleukin 12B)
- IL17A (interleukin 17A)
- IL17F (interleukin 17F)
- IL2RA (interleukin 2 receptor subunit alpha)
- IL6 (interleukin 6)
- IRF7 (interferon regulatory factor 7)
- LAMTOR2 (late endosomal/lysosomal adaptor, MAPK and MTOR activator 2)
- LSM2 (LSM2 homolog, U6 small nuclear RNA and mRNA degradation associated)
- MPP1 (MAGUK p55 scaffold protein 1)
- MUC1 (mucin 1, cell surface associated)
- NCAM1 (neural cell adhesion molecule 1)
- NT5C1A (5'-nucleotidase, cytosolic IA)
- P4HB (prolyl 4-hydroxylase subunit beta)
- PIK3R3 (phosphoinositide-3-kinase regulatory subunit 3)
- POLG2 (DNA polymerase gamma 2, accessory subunit)
- PON1 (paraoxonase 1)
- PSMD12 (proteasome 26S subunit, non-ATPase 12)
- PTBP1 (polypyrimidine tract binding protein 1)
- RBM45 (RNA binding motif protein 45)
- RNPC3 (RNA binding region (RNP1, RRM) containing 3)
- RO60 (Ro60, Y RNA binding protein)
- RPP14 (ribonuclease P/MRP subunit p14)
- S100A9 (S100 calcium binding protein A9)
- SF3B6 (splicing factor 3b subunit 6)
- SFTPD (surfactant protein D)
- SNRNP70 (small nuclear ribonucleoprotein U1 subunit 70)
- SNRPA (small nuclear ribonucleoprotein polypeptide A)
- SUB1 (SUB1 regulator of transcription)
- TNF (tumor necrosis factor)
- TNFRSF1A (TNF receptor superfamily member 1A)
- TRB (T cell receptor beta locus)

Gene list: Mixed Connective Tissue Disease
A collagen disease that is considered an overlap of three diseases, systemic lupus erythematosus, scleroderma, and polymyositis with very high titers of circulating antinuclear antibody to a ribonucleoprotein antigen. (Human Disease Ontology, DOID_3492)
Link: https://www.disgenet.org/browser/0/1/0/C0026272
